# monocyte activation

Organism: Homo sapiens
Source: Harmonizome dataset GO Biological Process Annotations 2025
Set type: biological process
Association: gene-biological process associations from curated gene annotations
Measurement: association by literature curation

The change in morphology and behavior of a monocyte resulting from exposure to a cytokine, chemokine, cellular ligand, or soluble factor. (Gene Ontology, GO_0042117)

Genes (9):
- AZU1 (azurocidin 1)
- ADAM10 (ADAM metallopeptidase domain 10)
- ADAM9 (ADAM metallopeptidase domain 9)
- CSF1 (colony stimulating factor 1)
- DYSF (dysferlin)
- MT1G (metallothionein 1G)
- HYAL2 (hyaluronidase 2)
- SPACA3 (sperm acrosome associated 3)
- FOXP1 (forkhead box P1)

Link: http://amigo.geneontology.org/amigo/term/GO:0042117
